actomyosin
Gallus gallus, Gene Ontology annotations

Any complex of actin, myosin, and accessory proteins.

Identifier: GO:0042641
Synonyms: actomyosin complex; actomyosin structure
Parent terms: is a cellular anatomical structure; part of actin cytoskeleton
Child terms with annotated genes: stress fiber (54)
Aspect: cellular component
Evidence codes: IDA direct assay; IEA electronic annotation

Genes annotated directly (1):
- MYL6 (myosin, light chain 6, alkali, smooth muscle and non-muscle): located in, IDA PMID:24072716

Genes annotated directly: located in, IEA (4):
- CDC42BPB (CDC42 binding protein kinase beta)
- KAT2B (lysine acetyltransferase 2B)
- MYH10 (myosin, heavy chain 10, non-muscle)
- MYH9 (myosin, heavy chain 9, non-muscle)

Further genes annotated to more specific terms (52):
A0A8V0Y055, ABLIM1, ABLIM3, ACTA1, ACTN1, AFAP1, BLOC1S6, CALD1, CNN2, CORO1B, CSRP1, DCTN4, DIXDC1, DST, EVL, FAM107A, FBLIM1, FERMT2, FHL3, FHOD1, GAS2L2, LDB3, LIMA1, LPP, LUZP1,
MESDC1, MICALL2, MST1R, MYL12B, MYL9, MYLK, NEBL, PALLD, PDLIM3, PDLIM4, PDLIM5, PDLIM7, PGM5, PPP1R12A, PXN, SEPTIN7, SEPTIN9, SH2B1, SYNPO, SYNPO2, TBX5, TEK, TPM4, VANGL2, VCL,
XIRP1, ZYX
